# GOBP_VENOUS_BLOOD_VESSEL_MORPHOGENESIS

Organism: Homo sapiens
Source: MSigDB 2026.2.Hs, GO biological process

venous blood vessel morphogenesis

Members (7):
TBX20, NOTCH1, ENG, CHRD, CCBE1, VEGFA, PROX1

Exact source: GO:0048845
